Organism: Caenorhabditis elegans
Source: WormEnrichr library KEGG 2019
Set type: genes taking part in a curated pathway

Genes (41):
mpst-1 tatn-1 gcs-1 ZC373.5 cdo-1 mpst-4 nkat-1 sams-1 cysl-1 cbs-1 mdh-2 B0228.7 F58H1.3 sams-5 Y44A6D.5 mpst-2 ahcy-1 smd-1 cth-1 F42F12.4 ldh-1 T09B4.8 gclm-1 got-1.2 cth-2
mdh-1 nkat-3 cysl-4 T13G4.4 sams-3 got-2.1 bcat-1 spds-1 cbs-2 cysl-3 sams-4 C01G10.9 gss-1 cysl-2 metr-1 got-2.2

Gene set: Cysteine and methionine metabolism
